# SFXN1

Organism: Homo sapiens
Source: Harmonizome dataset Pathway Commons Protein-Protein Interactions
Set type: interacting protein
Association: protein-protein associations from low-throughput or high-throughput protein-protein interaction data
Measurement: association by data aggregation

sideroflexin 1.  (NCBI Entrez Gene Database, 94081)

Genes (907):
AASS, SPTLC1, CKAP5, ARHGAP1, DDX3X, HSPA6, CDH1, PGAM1, MRPS22, RPL13, MRPS27, UCK2, HDAC5, FUBP1, SLC37A4, SLC3A2, TOMM22, GSTK1, ABHD12, CPT2, IMPDH2, RPS19, CCT5, MRPL13, ESYT1,
TPI1, REPS1, AP1B1, RPL17, MYO1C, RBFA, CAP1, ENO1, TARS2, CHCHD6, ATP1A1, UBQLN1, THNSL1, MYL1, SLC2A1, TOMM70, CAVIN3, CTTN, PPP2R1A, GABARAPL2, RPL19, AP2B1, DNAJC11, TMEM109, AGPS,
ALDH7A1, ACOT8, IRS4, AHNAK, TNS2, NGRN, SSR4, PPIF, ATAD3B, CYTH1, SEPTIN11, NDUFS1, PHB1, CALML5, RCC1L, RAB2B, CBR1, MYO1E, DUSP23, POLR2H, GLUD1, NDUFA9, MRPL21, DHX16, RAB10,
ALG1, TOR1AIP1, MYL6, TIMM9, SMAP1, TMEM205, GRPEL1, POLDIP2, SLC16A1, NSF, TMED2, PRPF6, RPS20, PGRMC1, ATP5MG, FH, MRPS7, NME4, ST13, CYC1, RPS2, CD44, TAGLN2, YWHAZ, TOMM20,
FLAD1, TMLHE, RARS2, STXBP5, MRPL4, MRPS30, TUBG1, TXNDC5, SPTAN1, COA1, STOML2, MLLT11, SEPTIN7, SARS1, COX15, ARF6, NDUFS3, PDIA3, DNAJA4, ALDH1B1, ACSL5, YME1L1, MOV10, ATP5F1B, PMPCB,
RAB7A, TM9SF2, SLC25A5, ATP5MF, PPP2R1B, TUBB3, RPL21, ERP29, FASTKD1, HSPB1, MAD2L1, RPS3A, HSPA9, MAPK1, HACD3, DPM1, TSC22D1, ADD3, ATP2A2, TIMMDC1, ATP1B3, PSMD2, BZW1, NOMO2, WDR5,
SEC22B, SCO2, COXFA4, GNB2, CHMP2A, PHLDA3, EIF4A1, SAR1A, RPL35, DDX28, HSD17B10, H2BC3, ASPH, SLC25A19, GIGYF1, EFTUD2, NDUFS8, MRM1, HSPH1, HSPA1B, NAT1, FAM162A, SND1, PA2G4, RAB11A,
SUPV3L1, CLTC, TWNK, PLEK2, RHOC, DNAJC7, RABL6, XPO5, PHB2, OAT, NCLN, SAMHD1, MCM3, ALDH2, UBE3C, LTA4H, MTPAP, SURF1, RPL23A, VPS4A, ACAD9, ACTR1B, DNAJB1, RPL4, USP7,
HLA-A, RPSA, ITGB1, RPS27, SSR1, ANXA3, CDIPT, APMAP, SEPTIN9, MRPL44, PYCR1, NME2P1, GLUD2, SSRP1, HNRNPDL, MRPL58, PCBP1, CALR, EIF3A, TRIM28, NIPSNAP2, MRPS18A, FKBP8, MRPL24, ARF4,
TXN, MAVS, PYCR2, MRPL22, SFXN4, B3GAT3, CDK2, MRPL19, RPS4X, HLA-B, DAP3, NDUFA5, TRMT10C, NDUFC2, MRPL41, RPL27, ZC3H15, YWHAB, NACA, RAB5C, SYNJ2BP, FANCD2, LBR, MRPS17, H2AC19,
PHGDH, GCN1, PRKDC, VIM, RTN4, MRPL1, TMEM223, MRPS26, TAP1, LGALS4, XPO1, RANBP9, SNX5, C1QBP, CCT7, ARL8A, TMEM65, DES, UQCRC2, DNM2, HM13, CLPP, CMC1, DSTN, VSNL1,
EEF1D, LMAN1, GTPBP10, XPO7, AFG3L2, MRRF, RPS23, KARS1, COA3, SSR3, PSMD5, CAMK2G, UFL1, MRPL14, ELOC, SFN, RPL10A, STARD10, COPE, RRAS, HDHD5, MARCKSL1, SYNGR1, TMEM126A, LAMP1,
TFRC, ILF3, MCAT, MMUT, MDH2, ACTA1, MTRES1, RPUSD4, EEF1G, RAB6A, GRSF1, GTF3C3, S100A10, ATP5F1D, RAB21, GSTP1, MRPS11, RPL36, MRPL55, POTEE, GID8, PTPN1, UBC, LDHB, FASTKD2,
RAN, VDAC1, AP1G2, MRPL15, SEC61A1, MRPS9, PCYOX1, LYPLAL1, MRPL37, ABCB7, CEPT1, SHMT2, LONP1, MRPL48, ATP5PO, TECR, CHP1, SNRPF, KRAS, TNPO3, IKBKE, MMAB, ARHGAP8, GNPAT, PSMC6,
WASF2, TLN1, VAPA, FKBP4, PGM3, SLC25A24, ATP5PF, MRPL17, MRPL47, ALDH8A1, GSTO1, HSDL2, GTF2I, SACM1L, LRRC47, COPA, NDUFAF3, MYO18A, IQGAP3, CHMP4B, RFT1, PKM, MRPS16, IQGAP1, TTC39B,
SCAMP3, RUVBL2, HELLS, DHRS7B, HADHA, MSH2, RPL11, HSPE1, MALSU1, RALB, GLDC, IRAK1, MCU, MAGED2, AUP1, TNPO2, MRPL3, MRPS15, SNAPIN, ATP5F1C, CCT3, VPS51, TUBB4A, LDHAL6A, CCDC85C,
LRPPRC, AIP, SLC25A18, CALU, PPIA, LETM1, MRPL46, TFB1M, ERLIN2, SMIM20, SEC61B, PTPN9, RPS8, LAS1L, VARS2, RUVBL1, PARS2, OSBPL8, ACP1, RAB1B, TOP1, SCP2, PDCD6IP, MYDGF, PNPT1,
EIF3L, SEPTIN2, DDX39B, VDAC2, EPB41L2, MRPS2, CAPZA1, LRRC59, ELOB, CHCHD1, RPL26, FASN, TUBB, VTA1, TUBB2A, NIPSNAP1, DRG1, MCC, ACOT9, DYNC1H1, DLD, CHCHD3, ERAP1, LMAN2, SLC25A22,
SKP1, ARF5, BCAP31, RPS15A, NOMO3, EEF1B2, PGRMC2, MARCKS, CFL1, TPM4, SUZ12, CCDC47, RPL18, SLIRP, SRPK1, RO60, TARS1, PTCD1, CYTH3, AIFM1, ACTG1, PLLP, STAT2, SLC25A13, EIF2S1,
FARSA, MYO1D, CUL4A, HNRNPM, IPO5, MRPL2, PCNA, DYNC1I2, PDK3, RPS6, STAU1, ALDOA, HSP90B1, PHLDB1, COX6C, CAPZB, FAM186B, MRPS10, TMEM14B, HADH, TUFM, SLC25A1, MRPS5, ATAD3A, RPLP1,
GLS, BAG2, PNKD, ATP2A3, ESYT2, DHX30, XRCC5, RPS3, SF3B2, OXA1L, CPT1A, HNRNPR, NUP133, FSCN1, RHEB, DNAJA2, MRPS18B, SLC1A5, G6PD, RPL15, MRPL11, P4HB, ACADVL, CNN2, HNRNPH3,
SLC25A11, POLRMT, ANXA1, PFKL, PUSL1, RPL6, VAT1, MRPL54, MRPL49, ZNG1F, HK1, ATP5PB, RPS14, SERBP1, PTGES2, TIMM21, PPP6C, PDIA4, PABPC1, ABCE1, PPP2CB, CCT4, RPL23, M6PR, TUBA1A,
UFC1, UBE2C, S100A11, KIF5B, HNRNPK, CYFIP1, HSPD1, UBE2N, ECI1, ACTN1, GTF3C5, HARS2, CDK1, MAIP1, GADD45GIP1, PITPNB, MMS19, TMX1, MRPL32, DDB1, COX14, RDH13, UQCRC1, NAA15, NSDHL,
ATP5F1A, ATP5MK, ALDH18A1, SENP3, S100A2, SRPRB, SSBP1, NDUFAF1, DBT, NOA1, PPIB, MRPL27, PTRH2, BMI1, G3BP1, HSPBP1, PMPCA, PGAM5, TRUB2, ATXN10, RPL24, SFXN3, RPS4Y1, ARL1, UQCRFS1,
ADD1, YWHAG, IMMT, TEFM, HSD17B12, KRT7, COX11, RPLP2, MRPL18, OCIAD2, CD9, TCP1, AKT1, SCCPDH, DIAPH1, PPP1CA, NDUFB4, RPL5, KPNA2, TRAP1, SARNP, MARS1, MRPL16, ACBD5, KRTCAP2,
AP3B1, NDUFS2, AARS2, MRPS31, TMOD3, MTHFD1, MRPS34, UFM1, RNF2, CLPX, PDS5A, PUS1, RPS28, ARF1, STIP1, EEF2, TFAM, DAD1, MRPL50, MRPL28, TPM3, COX4I1, DHRS7, HNRNPH1, TOMM7,
MYO1B, NDUFA13, RACK1, ECSIT, TIMM50, DDX5, ATF2, RPL3, NTPCR, COPG2, PKN2, TMOD2, TPD52, DYNC1LI2, MRM3, SDHA, KPNB1, RPL7, TPM1, AGK, TMEM33, ADAP1, RPL29, AURKB, EHD4,
SRP54, LGALS3, SDF4, PGM1, ZMPSTE24, IKBKG, CCDC124, AP2M1, METTL17, SLC25A3, TP53, NDUFAF4, EMD, TSPAN8, MRPL39, CNP, RAD23A, HSD17B4, FARS2, COX16, ARCN1, ERO1A, ATP6V1E1, IGF2BP2, MRPS25,
ETFA, FDFT1, SLC25A12, GNB3, TMED10, SUMO2, PFKP, RPUSD3, NDUFV1, ELAVL1, DHCR7, POLD1, NUP205, CYFIP2, MTIF2, CTNND1, MRPS23, HADHB, HBA2, TMEM14C, LLGL2, MRPL51, NDUFA8, RPS5, EIF5A,
DIS3, COX5A, PTGS2, RPN1, VDAC3, ATXN2L, SF3B3, MSH5, RPS16, IARS1, RAB2A, LDHA, MLF2, MTA2, COPB1, CTNNB1, YARS2, GANAB, PPP2R5C, MRPL12, CLIC1, DNAJA1, ATP5PD, TUBB6, HNRNPD,
FAR2, BAX, RPL14, PLS1, CUL3, CNOT9, ARF3, CS, HSP90AB1, PRDX5, COPB2, TMEM70, ALYREF, HLA-H, NDUFS7, PRDX3, CYB5B, SGPL1, THOC1, FNTA, DPM3, IGHA1, CLN3, TACSTD2, ACLY,
YBX1, TIMM10, ACTB, CANX, ANXA5, KHSRP, RPLP0, EPHX1, NUP160, C3, EWSR1, NUCLEOLIN, FANCI, PGK1, SRSF2, DNAJA3, NUDT4, BSG, COQ8A, SLFN5, MRPS14, ITGB4, BASP1, EPRS1, ETHE1,
SRP9, BZW2, EPCAM, SQOR, RPL22, CCT2, CALM1, PARP1, TUBB4B, KRT18, MX1, IGKC, RPS11, STUB1, UBA5, ACSL3, SLC25A6, CYB5R3, CLPB, SARS2, ILF2, SV2A, SLC25A10, COX17, MRPS35,
ECH1, TBC1D4, RANBP1, NSUN4, PRORP, MRPS24, GAPDH, RPL12, ERAL1, SLC25A4, CYCS, PDZD8, TMEM177, TPD52L2, PFN1, MTG1, YWHAE, VAMP3, PYGB, MRPL9, MTHFD2, NAP1L1, RBBP4, RBM39, SUCLA2,
MRPL20, KRT8, RPN2, HSP90AA1, OMA1, RPL8, CSE1L, MRPS21, XPOT, MYH14, WASF1, RAB14, KIF2A, TTC1, PRDX4, AHCY, MYH9, PCCB, MDM2, ITGA2, NUP107, COLGALT1, PTCD3, MRPL10, DTYMK,
MRPL40, ALDH1L2, MCCC2, ECPAS, TIMM23, EHD1, ISCA1, RAC2, PCBP2, PSMD6, AP3S1, CYTH2, MCM2, MRPL43, DDOST, LRRK2, SPTBN1, MOGS, RPS7, ME2, SRP72, SMC4, MRPS6, RCN2, RALA,
CLTA, SERPINH1, PIGS, AHSG, STAT3, MRPS28, ITGA6

Link: http://www.ncbi.nlm.nih.gov/gene/94081
